Gene list: PMC9566906-jci-132-156254-s124.xlsx-Fig2 TIGIT B-TIGIT B Cells UP Vs DN Cells
Species: Homo sapiens
Database: Enrichr library Rummagene signatures
Study: PMC9566906
Set type: gene sets mined from supplementary tables of open-access papers
Resource: https://rummagene.com/

Labelled up (172):
AARSD1 ABHD6 ACP6 ADTRP AGRN AJUBA AK4 AK4P3 ARMC9 ASB2 ATF3 B3GALNT1 BAIAP2 BCL2L10 BSPRY BUB3 CAV1 CCDC50 CCDC51 CCDC68 CCL22 CD109 CD151 CD226 CD33
CDH1 CDH23 CDIP1 CDK5R1 CFLAR CHKA CKB COLGALT2 CPOX CPVL CREM CTSC CXCL10 CXCL13 CXCL9 CYB5R2 CYP1A1 DHRS13 DNASE1L3 DOCK7 DOK1 DPH5 DSE DTX1 DUSP15
DUSP2 DUSP4 EME1 EPB41L5 FABP5 FABP5P3 FAIM FAM81A FIGNL1 FNBP1L FUT8 FYN GALNT12 GFI1 GLUL GPR15 GPR157 GRAMD1B GRSF1 GZMB GZMH HDAC9 HENMT1 HIC1 HNRNPLL
ID1 ID2 IER3 IL2RA ILRUN IPCEF1 IRF5 ITGB3 ITPK1 IVNS1ABP KIF26B LGALSL LMCD1 LMNA LOXL3 MAPKAP1 MCOLN2 MICAL2 MRNIP MSRB1 MYL9 NAMPT NLE1 NOS3 NSF
NT5M NUDT17 OXSR1 PACSIN3 PAPSS2 PBX3 PDCD1 PIP5K1B PITPNC1 PLAGL1 PLBD1 PNMA1 PRSS21 PSMB5 PSTPIP2 PTEN PTGES3L-AARSD1 QPRT RAMP1 RARS1 RASA4 RASA4B RGL1 RGS10 RILPL2
RITA1 RUNX2 S1PR1 SAMSN1 SCCPDH SERPINB9 SERPIND1 SIAH2 SIGLEC6 SLA2 SLC25A13 SLC2A13 SLC37A2 SLC43A3 SMS ST7 STEAP1 STEAP1B TANGO6 TARS3 TBCCD1 TCF4 TFEC TGM5 THEM4
TIGIT TJP2 TLCD1 TLCD3A TMEM42 TMEM71 TNF TOM1 TOX2 TPRG1 TRAF4 TRIM9 UBASH3B UCK2 UTS2B WDCP WDR12 WDR31 WNT11 ZNF239 ZNF606 ZNF804A
